# abnormal circulating lipoprotein level

Organism: Mus musculus
Source: Mouse Genome Informatics, Mammalian Phenotype annotations of single-gene genotypes
Further genes annotated only to more specific terms: 565

any anomaly in the concentration in the blood of any complex or compound containing both lipid and protein, are important components of biological membranes and myelin, and participate in lipid transport

Genes whose perturbation gives this phenotype (2):
- Cblif (cobalamin binding intrinsic factor): Cblif<tm1a(KOMP)Wtsi>/Cblif<tm1a(KOMP)Wtsi> PMID:27329747
- Chd7 (chromodomain helicase DNA binding protein 7): Chd7<Whi>/Chd7<+> PMID:36232804; Chd7<tm2a(EUCOMM)Wtsi>/Chd7<+> PMID:36232804

Identifier: MP:0010330
Parent terms: is a abnormal blood homeostasis; is a abnormal lipoprotein level
Child terms with annotated genes: abnormal circulating LDL cholesterol level (162); abnormal circulating HDL cholesterol level (493); abnormal circulating VLDL cholesterol level (45); hyperchylomicronemia (2)
